Disassembly of the destruction complex and recruitment of AXIN to the membrane
Rattus norvegicus, Reactome, Enrichment Map gene sets

Identifier: R-RNO-4641262.1
Note: members projected from human orthologs

Genes (30):
Amer1, Apc, Axin1, Cav1, Csnk1a1, Ctnnb1, Dvl1, Dvl2, Dvl3, Frat1, Frat2, Fzd1, Fzd2, Fzd5, Gsk3b, Lrp5, Lrp6, Ppp2ca, Ppp2cb, Ppp2r1a, Ppp2r1b, Ppp2r5a, Ppp2r5b, Ppp2r5c, Ppp2r5d,
Ppp2r5e, Wnt1, Wnt3a, Wnt8a, Wnt8b
